UHRF1 (ubiquitin like with PHD and ring finger domains 1)
Homo sapiens, TFLink, small-scale evidence

Targets (5):
- ABCB1 (ATP binding cassette subfamily B member 1): inferred by curator [TRRUST]; PMID 29087512, 20037778
- PPARG (peroxisome proliferator activated receptor gamma): inferred by curator [TRRUST]; PMID 22286757, 29087512
- RB1 (RB transcriptional corepressor 1): chromatin immunoprecipitation assay, inferred by curator [HTRI, TRRUST]; PMID 29087512, 22900683, 16007129
- TOP2A (DNA topoisomerase II alpha): inferred by curator [TRRUST]; PMID 29087512, 10646863
- VEGFA (vascular endothelial growth factor A): inferred by curator [TRRUST]; PMID 17934516, 29087512
